Apoptosis related network due to altered Notch3 in ovarian cancer
Homo sapiens, Harmonizome dataset WikiPathways Pathways 2024

Link: https://www.wikipathways.org/pathways/WP2864.html
Set type: pathway
Association: protein-pathway associations from curated pathways
Measurement: association by literature curation

Genes (53):
- PTK2B (protein tyrosine kinase 2 beta)
- ANXA5 (annexin A5)
- APP (amyloid beta precursor protein)
- CDKN1B (cyclin dependent kinase inhibitor 1B)
- HSPB1 (heat shock protein family B (small) member 1)
- IL7R (interleukin 7 receptor)
- THBS1 (thrombospondin 1)
- HSPA5 (heat shock protein family A (Hsp70) member 5)
- AXIN1 (axin 1)
- NFKB1 (nuclear factor kappa B subunit 1)
- RPS6KB1 (ribosomal protein S6 kinase B1)
- VIM (vimentin)
- TRAF1 (TNF receptor associated factor 1)
- RNF7 (ring finger protein 7)
- PAK2 (p21 (RAC1) activated kinase 2)
- NRG1 (neuregulin 1)
- BIRC5 (baculoviral IAP repeat containing 5)
- CDKN1A (cyclin dependent kinase inhibitor 1A)
- BCL3 (BCL3 transcription coactivator)
- ABL1 (ABL proto-oncogene 1, non-receptor tyrosine kinase)
- CTNNA1 (catenin alpha 1)
- IER3 (immediate early response 3)
- TNFRSF10B (TNF receptor superfamily member 10b)
- JUND (JunD proto-oncogene, AP-1 transcription factor subunit)
- RIPK2 (receptor interacting serine/threonine kinase 2)
- YBX3 (Y-box binding protein 3)
- ERN1 (endoplasmic reticulum to nucleus signaling 1)
- BEX3 (brain expressed X-linked 3)
- SMAD7 (SMAD family member 7)
- SOCS3 (suppressor of cytokine signaling 3)
- HELLS (helicase, lymphoid specific)
- PTK2 (protein tyrosine kinase 2)
- TNFRSF21 (TNF receptor superfamily member 21)
- AKT1 (AKT serine/threonine kinase 1)
- CUL5 (cullin 5)
- NQO1 (NAD(P)H quinone dehydrogenase 1)
- ETS1 (ETS proto-oncogene 1, transcription factor)
- ERBB3 (erb-b2 receptor tyrosine kinase 3)
- GCLC (glutamate-cysteine ligase catalytic subunit)
- HDAC1 (histone deacetylase 1)
- TNF (tumor necrosis factor)
- APOE (apolipoprotein E)
- VAV3 (vav guanine nucleotide exchange factor 3)
- CUL1 (cullin 1)
- CARD14 (caspase recruitment domain family member 14)
- SERBP1 (SERPINE1 mRNA binding protein 1)
- HSPD1 (heat shock protein family D (Hsp60) member 1)
- PKN1 (protein kinase N1)
- CASP7 (caspase 7)
- NET1 (neuroepithelial cell transforming 1)
- SQSTM1 (sequestosome 1)
- F2R (coagulation factor II thrombin receptor)
- MAPK1 (mitogen-activated protein kinase 1)
